Organism: Homo sapiens
Source: TransmiR v3, ChIP-seq

Level 2: binding at a promoter supported by high-throughput data (2):
hsa-mir-1255b-2, hsa-mir-4642

Transcription factor: POU3F2 (POU class 3 homeobox 2)
